# PCGF6 (polycomb group ring finger 6)

Organism: Homo sapiens
Source: ChEA3 tissue library, breast
Content: genes co-expressed with the factor in samples of this tissue

Co-expressed genes (300):
SHCBP1, PRIM2, NUDCD1, ERCC6L, HASPIN, PLK4, CEP55, MCMBP, SGO2, TAF5, BUB1, DLGAP5, PPIL1, LRR1, CIP2A, NCAPG, CCNA2, MAD2L1, CENPQ, NANP, NDC80, POLE2, HYLS1, STIL, KIF2C,
CENPI, CTNNAL1, WDHD1, NCAPH, C4orf46, SRPK1, SKA3, CENPK, CHAC2, E2F7, RP11-177C12.1, NUP88, TAF1B, DNAJC9, ABCE1, CCNB1, GPN3, DIAPH3, RPL7L1, SEH1L, DEPDC1B, GMNN, CDC7, CDC25A, TIPIN,
MASTL, CDCA7L, SHLD3, RBL1, KIF11, BUB3, KNSTRN, RRM1, MRPS10, DEPDC1, CENPU, SMIM13, TPX2, NEIL3, CIBAR1, TMPO, FBXO5, SNRNP40, VRK1, PARPBP, BORA, AC021106.1, RAD18, TFAM, ZWILCH,
CENPA, HJURP, GLO1, KIF23, TAF1A, AURKB, ARHGAP11A, NUP35, NUF2, CEP72, NUP54, MSH2, CSE1L, TTK, NPM1, RRM2, CCT4, NCAPG2, RP11-530A18.1, CKS2, SLBP, RLIG1, MELK, RP13-77O11.8, SSX15P,
PNO1, KIAA1191, CENPO, RNF8, H2AZ1, CGAS, CDK1, UBE2C, NAP1L1, CDC25C, CBL, TEX10, EIF4A1, KIF18A, RAD51AP1, SLC25A32, CHEK1, OIP5, BNIP1, EXOSC9, DNA2, MCM3, DDX50, RPP30, EIF2B3,
TYMS, TXNDC9, NOC3L, HSPA14, KIFC1, NUDT15, AURKA, FEN1, NUSAP1, USP39, CDCA8, KIF20B, CLIC1, AASDHPPT, TCF19, CKAP2L, KIF20A, CKS1B, XRCC4, KIF15, GTF2H3, STAMBPL1, HNRNPA1P27, EIF2S1, SUV39H2,
CDKN3, RUMY2, EIF5A2, H2AC11, BUB1B, RIBC2, MSH6, PRMT3, PRMT5, RRP36, SLC25A3, LIN54, SNRPC, PRIM1, USP1, SGO1, ALKBH8, CORO1C, DUSP12, BYSL, TUBA1C, SMN2, CCT8, CKAP2, ERCC8,
RP11-115N12.1, PNPT1, ZNF367, IGFBPL1, PBK, PHF7, PAQR3, TSEN15, AGTPBP1, TMPPE, MICU2, KPNB1, CUL2, AC007389.2, EXO1, IPO11, KIF4A, FAIM, CDC45, PPAT, SNAPC1, MED20, HAUS1, PRDX3, C9orf40,
TRMT5, TDP1, WDR76, TMEM14B, TOMM34, EEF1E1, RNF138, GLRX3, RP11-571M6.15, CDC20, EPHX4, SPDL1, THUMPD2, RP11-384B12.3, RP13-88F20.1, OTUB2, PAICS, HOXD1, KRT18P54, LSM6, LRRC40, CDCA5, TARS1, PAK1IP1, NOLC1,
BRMS1L, RAB28, NUP153, GLMN, BAG2, MAPK14, SMC3, RP11-80H18.3, MZT1, RFC4, NDC1, ANLN, NEDD1, KIF14, EXOC5P1, NIFK, PRC1, WDCP, HPRT1, ASNSD1, VBP1, UBE2E1, PDSS1, DEK, CCNB2,
ZNF788P, RPA2, AC004006.2, C2orf69P1, TTC27, MIMS1, CACYBP, HADHAP1, DCUN1D5, C1QBP, DYNC1LI1, HMGN4, LAPTM4BP1, MNAT1, AC009237.17, AC009238.7, COPS3, HAT1, MTBP, ISCA2, TEX30, CCT7, MIS12, PKMP4, CFL2,
WDR43, PSMD2, FAM90A23, ASF1B, RAD54B, RPS3P2, TPRKB, SASS6, CDC23, RP13-147D17.1, MPHOSPH9, RP11-541M12.3, FANCE, ERI1, HMGN1P28, CH507-216K13.1, SUPV3L1, MRM3, RP11-28O3.1, DBF4, PA2G4P1, XCL2, RMI1, AC093106.4, CHUK
